Organism: Gallus gallus
Source: Gene Ontology annotations
Aspect: biological process
Evidence codes: IEA electronic annotation

Genes annotated directly: involved in, IEA (5):
- ADGRV1 (adhesion G protein-coupled receptor V1)
- IQCB1 (IQ motif containing B1)
- NPHP3 (nephrocystin 3)
- PKP2 (plakophilin 2)
- USH2A (usherin)

GO term: maintenance of animal organ identity
The process in which the identity of an animal organ is maintained. Identity is considered to be the aggregate of characteristics by which a structure is recognized.
Identifier: GO:0048496
Parent terms: is a negative regulation of cell differentiation; part of animal organ development
